MP_ABNORMAL_THYROID_GLAND_ISTHMUS_MORPHOLOGY
Mus musculus, MSigDB 2026.2.Mm, Mammalian Phenotype Ontology

any structural anomaly of the narrow median bridge that joins together the lower thirds of the two lateral (right and left) lobes of the thyroid gland and usually covers the second and the third tracheal rings; the thyroid isthmus is variable in presence and size, can change shape and size, and can encompass a cranially extending pyramid lobe (lobus pyramidalis or processus pyramidalis), remnant of the thyroglossal duct

Exact source: MP:0013162

Members (5):
- Col4a2 (collagen, type IV, alpha 2)
- Eya1 (EYA transcriptional coactivator and phosphatase 1)
- Hoxa3 (homeobox A3)
- Tulp4 (TUB like protein 4)
- Zmynd11 (zinc finger, MYND domain containing 11)
